Gene set: Alkalosis
Species: Homo sapiens
Database: Harmonizome dataset DisGeNET Gene-Phenotype Associations
Description: Depletion of acid or accumulation base in the body fluids. (Human Phenotype Ontology, HP_0001948)
Link: https://www.disgenet.org/browser/0/1/0/C0002063
Set type: phenotype
Association: gene-phenotype associations curated from genetic association studies
Measurement: genetic association by data aggregation from genome-wide association and other genetic association studies

Genes (25):
GPHN, CFTR, SLC26A3, SLC8A1, HADHA, NOS3, CASR, SLC4A2, SARS2, USP8, TRPC4, AGT, AIP, TLX2, EFS, ADCY6, KCNK2, GABRA2, REN, SLC4A1, SLC12A1, SLC4A4, SURF1, PTH, CLCNKB
